Organism: Homo sapiens
Source: miEAA, miRTarBase mature

microRNAs (79):
hsa-miR-7111-3p, hsa-miR-5011-5p, hsa-miR-92a-2-5p, hsa-miR-764, hsa-miR-203b-3p, hsa-miR-362-5p, hsa-miR-6131, hsa-miR-30e-3p, hsa-miR-5683, hsa-miR-4450, hsa-miR-5003-3p, hsa-miR-622, hsa-miR-1237-3p, hsa-miR-6768-3p, hsa-miR-421, hsa-miR-4793-3p, hsa-miR-6821-3p, hsa-miR-3672, hsa-miR-4700-5p, hsa-miR-6790-3p, hsa-miR-6782-3p, hsa-miR-6857-5p, hsa-miR-7703, hsa-miR-3183, hsa-miR-4723-3p,
hsa-miR-873-3p, hsa-miR-7158-3p, hsa-miR-4486, hsa-miR-889-3p, hsa-miR-3620-3p, hsa-miR-190a-3p, hsa-miR-759, hsa-miR-29a-5p, hsa-miR-4797-5p, hsa-miR-6830-3p, hsa-miR-6864-3p, hsa-miR-4649-5p, hsa-miR-4444, hsa-miR-3613-3p, hsa-miR-378a-5p, hsa-miR-1277-5p, hsa-miR-500b-5p, hsa-miR-2053, hsa-miR-125a-3p, hsa-miR-661, hsa-miR-3182, hsa-miR-548c-3p, hsa-miR-3152-3p, hsa-miR-548p, hsa-miR-4709-5p,
hsa-miR-508-5p, hsa-miR-4724-3p, hsa-miR-3663-5p, hsa-miR-4711-3p, hsa-miR-939-3p, hsa-miR-335-3p, hsa-miR-892c-5p, hsa-miR-4635, hsa-miR-4667-5p, hsa-miR-30d-3p, hsa-miR-6729-5p, hsa-miR-501-5p, hsa-miR-6867-5p, hsa-miR-3934-5p, hsa-miR-4753-5p, hsa-miR-3942-3p, hsa-miR-2681-5p, hsa-miR-3920, hsa-miR-181c-3p, hsa-miR-6865-3p, hsa-miR-5100, hsa-miR-155-5p, hsa-miR-5586-3p, hsa-miR-6769b-3p, hsa-miR-8089,
hsa-miR-4680-5p, hsa-miR-1245b-3p, hsa-miR-30a-3p, hsa-miR-511-5p

microRNA set: KCNN3
